Gene list: srsf3
Organism: Homo sapiens
Source: Harmonizome dataset GeneRIF Biological Term Annotations
Set type: biological term
Association: gene-biological term associations from literature-supported statements describing functions of genes
Measurement: association by literature curation
serine/arginine-rich splicing factor 3. The protein encoded by this gene is a member of the serine/arginine (SR)-rich family of pre-mRNA splicing factors, which constitute part of the spliceosome. Each of these factors contains an RNA recognition motif (RRM) for binding RNA and an RS domain for binding other proteins. The RS domain is rich in serine and arginine residues and facilitates interaction between different SR splicing factors. In addition to being critical for mRNA splicing, the SR proteins have also been shown to be involved in mRNA export from the nucleus and in translation. Two transcript variants, one protein-coding and the other non-coding, have been found for this gene. [provided by RefSeq, Sep 2010] (NCBI Entrez Gene Database, 6428)

Genes (5):
ELP1, JUN, PDCD4, SRSF3, TP53
